Set: SNB19 CENTRAL NERVOUS SYSTEM TenPx32
Species: Homo sapiens
Database: Enrichr library CCLE Proteomics 2020
Set type: proteins with high abundance in a cell line or tissue by mass spectrometry
Resource: https://portals.broadinstitute.org/ccle

Genes (517):
AASS ABCC3 ABCC8 ABCD3 ABI3BP ACOX1 ACP6 ACSM2B ACTN4 ACVR1 ACY3 ADAM19 ADAMTS3 ADARB1 ADCY3 AGO1 AGO3 AGPAT4 AGPS AGRN AHCYL2 AIF1L AK3 ALCAM ALG14
AMOT ANKEF1 ANO8 ANXA1 AP1S1 APBA2 ARL15 ARL6IP5 ARL8A ARPC1A ARV1 ATP13A1 ATP1A2 ATP6V0D2 ATPAF2 ATXN1 ATXN7 AXIN2 B4GALNT3 B4GALT1 BAZ2B BBS2 BCL2L13 BHMT BICD1
BLTP2 BMAL2 BNIP3L BRD10 BSG C1QL1 CACNB2 CALR CANX CAPS CCBE1 CCDC167 CCDC47 CCDC57 CCDC9B CCPG1 CD44 CD70 CDAN1 CDC42EP1 CDH8 CDON CDSN CEACAM7 CELSR3
CFI CHPF2 CHST3 CLCN2 CLEC2B CLOCK CMC4 CMTM3 CNIH4 CNNM1 CNP COA3 COL11A1 COL14A1 COL1A2 COL21A1 COL6A1 COL8A1 COQ10B COX7B CPNE2 CRAT CRELD1 CROT CTNND2
CUEDC1 CUL9 CXXC4 CYP3A7 DCAKD DCBLD2 DEPDC5 DHODH DIXDC1 DKK3 DLG5 DMAC2 DMTF1 DMWD DNAH6 DNAJB11 DNAJC16 DNAJC3 DNASE1L1 DPYSL4 DST DUSP14 ECHDC1 ECHDC2 EDNRB
EFEMP1 EFNB3 ELK3 ELOVL5 EPHA2 EPHA3 EPHA5 EPHA6 EPHB3 EPHX1 EXOC3L4 EXOC4 EYA1 EYA4 FABP7 FAM120A FAM174A FAM193A FAM20C FAM219B FAM8A1 FASTK FBXL2 FER1L6 FEZ1
FEZ2 FGB FGF1 FGFR3 FGFRL1 FHAD1 FILIP1L FMN2 FNDC3A FOXG1 FRMD5 FRY FSBP FZR1 GALNT10 GAP43 GFAP GLB1L GLIPR2 GNA11 GNA12 GNAI2 GNB1 GNB2 GNB3
GNG12 GOLM2 GOPC GOT2 GPC1 GPD2 GPM6A GPM6B HACD2 HEATR5A HEMK1 HIVEP3 HLA-A HLA-C HSPA5 HYOU1 IDH3A IDH3B IDH3G IFFO1 IFFO2 IGFBP7 IGFLR1 IL13RA2 INPP5K
IQGAP1 ITGA8 ITGA9 ITGAV ITGB4 ITGBL1 ITM2B JARID2 JDP2 JMJD8 JOSD2 KAT2A KCTD12 KIF13A KIF26B KLHDC2 KLHDC7A KLHL13 KLHL21 KMT2C L1TD1 LAMA4 LAMB2 LAMP2 LARP6
LAYN LGALS3BP LIMCH1 LMAN2 LMCD1 LMNB2 LONP2 LOXL1 LTBP3 LY96 LYPD1 LZTR1 MACF1 MAF MAN1A2 MANF MANSC1 MAP1B MAP1LC3A MAP1LC3B2 MAP3K4 MAP3K7 MAP4K4 MARCHF6 MARCKS
MCC MCUB MEGF8 MICALL2 MINK1 MINPP1 MLC1 MMUT MOXD1 MPDU1 MRPL13 MRPL18 MRPL24 MRPL27 MRPL38 MRPL51 MRPL57 MRPS14 MRPS30 MSANTD3 MTFMT MTHFD2L MTRF1L MYDGF MYH6
MYLK NACAD NACC2 NAIP NCKIPSD NDUFA11 NDUFB4 NDUFC1 NDUFC2 NEFL NEK1 NES NF2 NFASC NFIX NIPA2 NLGN2 NLGN4X NME6 NOA1 NPR1 NPTN NRP2 NSF NTN4
NTRK2 NUP214 OCIAD2 OLAH OPA3 OSBPL10 P4HA1 P4HTM PAM PAOX PAPLN PARP14 PCDHB10 PCDHB14 PCDHGA10 PCDHGB1 PCK1 PDE1C PDE8A PDF PDGFRA PDIA4 PDLIM4 PDP1 PDPR
PEAK1 PEX10 PEX12 PEX2 PHF2 PIGG PIK3C2B PIPOX PIWIL1 PKN2 PKN3 PLAAT3 PLCD1 PLD2 PLEKHA3 PLEKHA7 PLEKHG1 PLPP1 PLPP2 PLXNB3 PNPLA8 POFUT4 POLG2 POMGNT1 POP4
POU3F2 PPIB PPIC PPP1CB PPP1R9B PRDM1 PRKACB PRKACG PRKAR2A PRMT2 PSAP PSD3 PTGDS PTGFRN PTPN12 PTPRZ1 PVR QKI RAB10 RAB11FIP3 RAB11FIP4 RAB39A RAB39B RAB5A RABAC1
RANBP6 RAP2C RBSN RCN2 RDX REEP5 RER1 RHBDD2 RHBDF1 RHOT1 RMDN1 RPGRIP1L RSPRY1 RTN4 RUFY2 RWDD3 S100A6 SARAF SBSN SCNN1G SCUBE3 SDF4 SDK1 SEC22B SELENOK
SELENOS SELENOW SEMA3A SEMA3C SENP2 SEPTIN4 SERAC1 SERINC5 SFXN5 SGCE SH2B3 SH3GL3 SH3PXD2B SLC12A4 SLC12A9 SLC16A1 SLC16A2 SLC16A3 SLC1A5 SLC1A6 SLC25A25 SLC25A31 SLC25A52 SLC26A6 SLC27A1
SLC30A9 SLC38A10 SLC38A12 SLC39A3 SLC67A2 SLC6A8 SLC6A9 SLC7A6 SLC9A7 SMIM13 SMIM7 SNX14 SNX7 SOX3 SPAG16 SPARC SPECC1 SPTA1 SSX2IP STIMATE-MUSTN1 STX12 STYX SUCO SYNE1 SYNJ2
SYNM SYPL1 SYT11 TAOK1 TAOK2 TBC1D16 TBL2 TCAIM TECR TENM2 TEX15 THY1 TICAM1 TICRR TIMP2 TKT TLR7 TMEM11 TMEM165 TMEM179B TMEM181 TMEM201 TMEM208 TMTC4 TOGARAM1
TOM1L2 TP53BP1 TRAK1 TRHDE TRIM2 TRIM4 TRIM56 TRMT2B TRPM7 TTC17 TTC19 UBE2H UBTD1 UBXN11 USO1 UST UTRN UTY VAMP2 VAMP3 VLDLR VPS26B WARS2 WDR19 WDR4
WDR45B WWP2 WWTR1 XYLT1 YIF1A YIPF3 YIPF4 YIPF6 ZBTB20 ZFP3 ZMYM5 ZNF341 ZNF436 ZNF445 ZNF667 ZNF813 ZSWIM8
